Organism: Macaca mulatta
Source: Gene Ontology annotations
Aspect: biological process
Evidence codes: IEA electronic annotation

Genes annotated directly: involved in, IEA (6):
- GRK1 (G protein-coupled receptor kinase 1)
- GRK7 (G protein-coupled receptor kinase 7)
- GUCA1A (guanylate cyclase activator 1A)
- RGS9 (regulator of G protein signaling 9)
- RGS9BP (regulator of G protein signaling 9 binding protein)
- SLC24A4 (solute carrier family 24 member 4)

GO term: photoresponse recovery
The processes required for a photoreceptor to recover, following light activation, so that it can respond to a subsequent light stimulus. Photoreceptor recovery requires the shutoff of active participants in the phototransduction cascade, including the visual pigment and downstream signal transducers.
Identifier: GO:0036368
Parent terms: is a response to light stimulus
